tRNA nucleoside ribose methylation
Pseudomonas aeruginosa PAO1, Gene Ontology annotations

The process that results in the modification of the sugar of a nucleoside in tRNA at the 2'O position.

Identifier: GO:0002128
Parent terms: is a tRNA methylation
Child terms with annotated genes: wobble position ribose methylation (1)
Aspect: biological process
Evidence codes: IBA biological aspect of ancestor

Genes annotated directly (1):
- PA3817 (methyltransferase): involved in, IBA

Further genes annotated to more specific terms (1):
PA5127
